GO term: deubiquitinase activator activity
Species: Sus scrofa
Database: Gene Ontology annotations
Description: Binds to and increases the activity of a deubiquitinase.
Identifier: GO:0035800
Parent terms: is a peptidase activator activity
Aspect: molecular function
Evidence codes: IBA biological aspect of ancestor; IEA electronic annotation

Genes annotated directly (4):
- WDR48 (WD repeat domain 48): enables, IEA
- DMWD (DM1 locus, WD repeat containing): enables, IBA; IEA
- TIFAB (TIFA inhibitor): enables, IBA; IEA
- VCP (valosin containing protein): enables, IEA
